positive regulation of histone methylation (GO:0031062)
Mus musculus, miEAA, GO Annotations indirect mature

microRNAs (20):
- mmu-miR-204-5p
- mmu-miR-7b-5p
- mmu-miR-125b-5p
- mmu-miR-200a-3p
- mmu-miR-146b-5p
- mmu-miR-99a-5p
- mmu-miR-195a-5p
- mmu-miR-9-5p
- mmu-miR-217-5p
- mmu-miR-34a-5p
- mmu-miR-329-3p
- mmu-miR-29b-3p
- mmu-miR-362-3p
- mmu-miR-138-5p
- mmu-miR-1199-5p
- mmu-miR-324-3p
- mmu-miR-199a-5p
- mmu-miR-22-3p
- mmu-miR-1934-5p
- mmu-miR-3473c
